VARS1 (Homo sapiens): relations recorded in curated interaction databases

VARS1 interacts with AAR2 (BioGRID) [PMID 28515276]; ABTB1 (IntAct/BioGRID) [PMID 28514442, 33961781]; ACE2 (BioGRID) [PMID 36057605]; ACLY (BioGRID) [PMID 35831314]; ADARB1 (BioGRID) [PMID 32433965]; ADNP (BioGRID) [PMID 35831314]; AHNAK (BioGRID) [PMID 26344197]; AIMP1 (BioGRID) [PMID 22863883]; ANKHD1 (BioGRID) [PMID 35831314]; ANKRD55 (BioGRID) [PMID 31620119]; ARMC5 (BioGRID) [PMID 35687106]; ASXL1 (BioGRID) [PMID 32683582]; ATG101 (IntAct/BioGRID) [PMID 20562859]; ATXN3 (BioGRID) [PMID 30455355]; BAP1 (BioGRID) [PMID 35446349]; BATF3 (BioGRID) [PMID 33961781]; BET1L (BioGRID) [PMID 35271311]; BIRC3 (BioGRID) [PMID 30948266]; BRCA1 (BioGRID) [PMID 26831064]; BZW1 (BioGRID) [PMID 35831314]; C9orf78 (BioGRID) [PMID 35241646]; CACNA1A (IntAct/BioGRID) [PMID 21078624]; CAD (BioGRID) [PMID 22939629]; CALCOCO2 (IntAct/BioGRID) [PMID 25416956]; CAMK2A (IntAct/BioGRID) [PMID 32296183].
VARS1 interacts with CAMK2B (IntAct) [PMID 32296183]; CAMK2D (IntAct) [PMID 29426014]; CAV2 (IntAct/BioGRID) [PMID 31980649]; CBLL1 (IntAct/BioGRID) [PMID 36266428]; CCDC8 (BioGRID) [PMID 24711643]; CCNF (BioGRID) [PMID 36114006]; CCT3 (BioGRID) [PMID 22863883]; CCT4 (BioGRID) [PMID 22863883]; CDC25C (BioGRID) [PMID 28675297]; CDC42 (BioGRID) [PMID 31478661]; CDCA8 (BioGRID) [PMID 35271311]; CDK2 (BioGRID) [PMID 21319273]; CDK9 (BioGRID) [PMID 26209609]; CEBPG (BioGRID) [PMID 33961781]; CFAP298 (BioGRID) [PMID 35271311]; CFTR (IntAct) [PMID 36012204]; CHD4 (BioGRID) [PMID 35831314]; CHD7 (BioGRID) [PMID 21532573]; CLU (IntAct) [PMID 31413325]; CNDP2 (BioGRID) [PMID 35831314]; COPS2 (BioGRID) [PMID 35831314]; COPS3 (BioGRID) [PMID 35831314]; COPS5 (BioGRID) [PMID 35831314]; CORO1A (IntAct/BioGRID) [PMID 26186194, 28514442, 33961781]; CREM (BioGRID) [PMID 35227662].
VARS1 interacts with CTCF (BioGRID) [PMID 35831314]; CUL3 (IntAct/BioGRID) [PMID 21145461, 35563538]; CYB5B (BioGRID) [PMID 26344197]; CYLD (BioGRID) [PMID 27591049]; DCAF6 (BioGRID) [PMID 35831314]; DERL1 (BioGRID) [PMID 28137758]; DMWD (IntAct/BioGRID) [PMID 19615732]; DNAJA1 (BioGRID) [PMID 35831314]; DNAJA2 (BioGRID) [PMID 35831314]; DOK2 (IntAct/BioGRID) [PMID 31980649]; DSCR9 (IntAct) [PMID 35914814]; DUSP4 (IntAct/BioGRID) [PMID 31980649]; DUSP6 (IntAct/BioGRID) [PMID 31980649]; EED (BioGRID) [PMID 24457600]; EEF1A1 (IntAct/BioGRID) [PMID 3169261, 26344197, 28514442, 33961781]; EEF1A2 (IntAct/BioGRID) [PMID 17353931, 28514442, 33961781]; EEF1B2 (BioGRID) [PMID 3169261, 22863883, 26344197]; EEF1D (IntAct/BioGRID) [PMID 3169261, 22863883, 26344197, 28514442, 33029523, 33961781]; EEF1G (IntAct/BioGRID) [PMID 3169261, 22863883, 26186194, 26344197, 28514442, 33961781 and 2 more]; EFHD2 (BioGRID) [PMID 26344197]; EFTUD2 (BioGRID) [PMID 28515276]; EGFR (BioGRID) [PMID 24797263]; EML4 (BioGRID) [PMID 35831314]; EP300 (BioGRID) [PMID 30110629]; EPB41 (IntAct/BioGRID) [PMID 17353931].
VARS1 interacts with ERP27 (BioGRID) [PMID 33961781]; ESR1 (IntAct/BioGRID) [PMID 31527615]; EZH2 (BioGRID) [PMID 36517590]; FAM98B (BioGRID) [PMID 26344197]; FBXO6 (BioGRID) [PMID 22268729]; FN1 (BioGRID) [PMID 19738201]; FNBP1 (BioGRID) [PMID 35831314]; FOS (IntAct/BioGRID) [PMID 25609649, 26186194, 28514442, 33961781]; FOSL1 (BioGRID) [PMID 33961781]; FOSL2 (IntAct/BioGRID) [PMID 26186194, 28514442, 33961781]; FOXA1 (IntAct/BioGRID) [PMID 25609649]; FOXB1 (IntAct/BioGRID) [PMID 25609649]; FOXC1 (IntAct/BioGRID) [PMID 25609649]; FOXE1 (IntAct/BioGRID) [PMID 25609649]; FOXG1 (IntAct/BioGRID) [PMID 25609649]; FOXH1 (IntAct/BioGRID) [PMID 25609649]; FOXI1 (IntAct/BioGRID) [PMID 25609649]; FOXI2 (IntAct/BioGRID) [PMID 25609649]; FOXL1 (IntAct/BioGRID) [PMID 25609649]; FOXL2 (IntAct/BioGRID) [PMID 25609649]; FOXN1 (IntAct/BioGRID) [PMID 25609649]; FOXQ1 (IntAct/BioGRID) [PMID 25609649]; FYN (IntAct/BioGRID) [PMID 31980649]; GBF1 (BioGRID) [PMID 26344197]; GPS1 (BioGRID) [PMID 35831314].
VARS1 interacts with H2AC4 (BioGRID) [PMID 27248496]; H2AC8 (BioGRID) [PMID 27248496]; H3-3A (BioGRID) [PMID 35831314]; H3-3B (BioGRID) [PMID 35831314]; H4C1 (BioGRID) [PMID 27248496]; H4C11 (BioGRID) [PMID 27248496]; H4C12 (BioGRID) [PMID 27248496]; H4C13 (BioGRID) [PMID 27248496]; H4C14 (BioGRID) [PMID 27248496]; H4C15 (BioGRID) [PMID 27248496]; H4C16 (BioGRID) [PMID 27248496]; H4C2 (BioGRID) [PMID 27248496]; H4C3 (BioGRID) [PMID 27248496]; H4C4 (BioGRID) [PMID 27248496]; H4C5 (BioGRID) [PMID 27248496]; H4C6 (BioGRID) [PMID 27248496]; H4C8 (BioGRID) [PMID 27248496]; H4C9 (BioGRID) [PMID 27248496]; HADHA (BioGRID) [PMID 35831314]; HADHB (BioGRID) [PMID 35831314]; HARS1 (BioGRID) [PMID 35831314]; HDAC1 (BioGRID) [PMID 35831314]; HDLBP (BioGRID) [PMID 36244648]; HEXIM1 (BioGRID) [PMID 29845934]; HLA-B (IntAct/BioGRID) [PMID 17353931].
VARS1 interacts with HSP90AA1 (IntAct/BioGRID) [PMID 26496610]; HSPA1A (BioGRID) [PMID 32687490]; HSPA1B (BioGRID) [PMID 32687490]; HSPA7 (BioGRID) [PMID 32687490]; HSPA8 (BioGRID) [PMID 27684187]; HUWE1 (BioGRID) [PMID 35831314]; IFI16 (IntAct/BioGRID) [PMID 25665578]; IKBKG (IntAct) [PMID 14743216]; INSYN1 (BioGRID) [PMID 33961781]; IQGAP1 (BioGRID) [PMID 35831314]; ITGA4 (BioGRID) [PMID 22623428]; JDP2 (IntAct) [PMID 18671972]; JUN (IntAct/BioGRID) [PMID 25609649]; KDM1A (BioGRID) [PMID 35831314]; KDM6B (BioGRID) [PMID 30224337]; KIF21A (BioGRID) [PMID 35831314]; KNTC1 (BioGRID) [PMID 22863883]; KPNA3 (BioGRID) [PMID 35831314]; KPNA6 (BioGRID) [PMID 35831314]; LAP3 (BioGRID) [PMID 26344197]; LARP7 (BioGRID) [PMID 29845934]; LARS1 (BioGRID) [PMID 22939629, 27684187]; LCK (IntAct/BioGRID) [PMID 31980649]; LEMD3 (BioGRID) [PMID 35831314]; LMBR1L (BioGRID) [PMID 31073040].
VARS1 interacts with LRRFIP1 (BioGRID) [PMID 35831314]; LRRK2 (IntAct) [PMID 31046837]; LUC7L2 (BioGRID) [PMID 35831314]; MACROH2A1 (BioGRID) [PMID 35831314]; MAP1B (BioGRID) [PMID 35831314]; MAP1LC3B (IntAct) [PMID 20562859]; MAP2K1 (IntAct/BioGRID) [PMID 31980649]; MAPK11 (IntAct/BioGRID) [PMID 23602568]; MAPT (IntAct) [PMID 26269332]; MARS1 (BioGRID) [PMID 26344197]; MCC (IntAct) [PMID 17353931]; MCFD2 (BioGRID) [PMID 26344197]; METTL14 (BioGRID) [PMID 36597993]; MLLT6 (IntAct/BioGRID) [PMID 28514442, 33961781]; MOB3C (BioGRID) [PMID 37536630]; MRPS22 (BioGRID) [PMID 35831314]; MSN (BioGRID) [PMID 35831314]; MTMR4 (BioGRID) [PMID 28675297]; MTNR1A (IntAct/BioGRID) [PMID 26514267]; MYC (BioGRID) [PMID 29467282, 36424410]; NCAPG (BioGRID) [PMID 35831314]; NEIL3 (BioGRID) [PMID 35031058]; NFKB1 (IntAct) [PMID 25609649]; NME1 (IntAct/BioGRID) [PMID 31980649]; NR2C2 (BioGRID) [PMID 30463901].
VARS1 interacts with NT5C2 (BioGRID) [PMID 35831314]; NTRK1 (BioGRID) [PMID 25921289]; OTUD5 (IntAct/BioGRID) [PMID 19615732]; PAFAH1B2 (BioGRID) [PMID 26344197]; PAFAH1B3 (BioGRID) [PMID 26344197]; PAIP1 (BioGRID) [PMID 35831314]; PALS2 (BioGRID) [PMID 15231747]; PCNA (BioGRID) [PMID 35831314]; PDLIM7 (IntAct/BioGRID) [PMID 26496610]; PHKB (IntAct/BioGRID) [PMID 30021884]; PIH1D1 (BioGRID) [PMID 28515276]; PINK1 (BioGRID) [PMID 31300519]; PKN2 (IntAct/BioGRID) [PMID 26496610]; PLEKHA4 (BioGRID) [PMID 31091453]; POC5 (IntAct/BioGRID) [PMID 26638075]; PPP6C (BioGRID) [PMID 27684187, 35831314]; PPP6R3 (BioGRID) [PMID 35831314]; PRKCA (IntAct/BioGRID) [PMID 31980649]; PRKD1 (IntAct/BioGRID) [PMID 31980649]; PRKN (BioGRID) [PMID 35256949, 35509820]; PRPF8 (BioGRID) [PMID 28515276]; PSME1 (BioGRID) [PMID 35831314]; PTPN12 (IntAct/BioGRID) [PMID 31980649]; PTPN2 (BioGRID) [PMID 26344197]; PTPN6 (BioGRID) [PMID 26344197].
VARS1 interacts with QARS1 (BioGRID) [PMID 22863883]; RAB1A (BioGRID) [PMID 35831314]; RAB5A (IntAct/BioGRID) [PMID 31980649]; RAF1 (BioGRID) [PMID 36244648]; RBBP4 (BioGRID) [PMID 35831314]; RBBP7 (BioGRID) [PMID 35831314]; RBM39 (BioGRID) [PMID 28302793]; RC3H1 (BioGRID) [PMID 26170170]; RCOR1 (BioGRID) [PMID 35831314]; RICTOR (BioGRID) [PMID 35973513]; RO60 (BioGRID) [PMID 35831314]; RPS19 (BioGRID) [PMID 35831314]; RPS3A (BioGRID) [PMID 35831314]; RTN1 (BioGRID) [PMID 35831314]; RUVBL1 (BioGRID) [PMID 35831314]; SART3 (BioGRID) [PMID 24984263]; SGK1 (IntAct) [PMID 17353931]; SH3GL3 (IntAct/BioGRID) [PMID 31980649]; SHC1 (BioGRID) [PMID 19380743]; SLX4 (IntAct) [PMID 19596235]; SMARCA5 (BioGRID) [PMID 35831314]; SNRNP200 (BioGRID) [PMID 35831314]; SNRNP40 (BioGRID) [PMID 35831314]; SNW1 (BioGRID) [PMID 26344197]; STAU1 (BioGRID) [PMID 23125841, 30948266, 36232890].
VARS1 interacts with STIP1 (BioGRID) [PMID 33239621]; SUMO2 (BioGRID) [PMID 32786267]; TCF4 (IntAct/BioGRID) [PMID 25609649]; TFE3 (IntAct/BioGRID) [PMID 17353931]; TIPARP (BioGRID) [PMID 35439318]; TMOD2 (BioGRID) [PMID 26344197]; TMPO (IntAct/BioGRID) [PMID 26496610]; TNFRSF10D (IntAct) [PMID 17353931]; TNPO1 (BioGRID) [PMID 35831314]; TNS2 (BioGRID) [PMID 28675297]; TP53RK (BioGRID) [PMID 26344197]; TRAF6 (IntAct/BioGRID) [PMID 17353931]; TRIM67 (BioGRID) [PMID 36215168]; TSR1 (BioGRID) [PMID 35831314]; TUBA1B (BioGRID) [PMID 35831314]; TUBB4B (BioGRID) [PMID 35831314]; UBE2M (BioGRID) [PMID 28581483]; UBR1 (BioGRID) [PMID 35831314]; UBR4 (BioGRID) [PMID 35831314]; UFD1 (BioGRID) [PMID 33961781]; USP15 (BioGRID) [PMID 35831314]; USP7 (BioGRID) [PMID 36243803]; USP9X (BioGRID) [PMID 35831314]; VCAM1 (IntAct/BioGRID) [PMID 19738201, 22623428]; VHL (IntAct) [PMID 17353931].
VARS1 interacts with VIRMA (BioGRID) [PMID 29507755]; WDR5 (BioGRID) [PMID 33022573]; WDR76 (BioGRID) [PMID 27248496]; YWHAQ (BioGRID) [PMID 15161933]; YWHAZ (IntAct) [PMID 15161933]; ZBTB18 (IntAct) [PMID 35800763]; ZRANB1 (BioGRID) [PMID 33853758, 35944360].